Organism: Homo sapiens
Source: miEAA, miRPathDB GO Biological process mature

microRNAs (1):
- hsa-miR-128-3p

microRNA set: regulation of mitochondrial membrane permeability involved in programmed necrotic cell death
